# Familial Horizontal Gaze Palsy with Progressive Scoliosis, 1

Organism: Rattus norvegicus
Source: Rat Genome Database disease ontology annotations
Evidence codes: ISO sequence orthology

HGPPS is an autosomal recessive neurologic disorder characterized by eye movement abnormalities apparent from birth and childhood-onset progressive scoliosis. These features are associated with a developmental malformation of the brainstem including hypoplasia of the pons and cerebellar peduncles and defective decussation of certain neuronal systems. Cognitive function is normal. Familial horizontal gaze palsy with progressive scoliosis-1 (HGPPS1) is caused by homozygous or compound heterozygous mutation in the ROBO3 gene on chromosome 11q24. (OMIM)

Genes annotated directly (1):
- Robo3 (roundabout guidance receptor 3): ISO from OMIM; ISO from ClinVar PMID:15105459

Identifier: DOID:9004843
Synonyms: HGPPS1; ROBO3-RELATED CONDITION
Parent terms: is a Familial Horizontal Gaze Palsy with Progressive Scoliosis
